# Double outlet left ventricle

Organism: Homo sapiens
Source: Enrichr library Rare Diseases AutoRIF ARCHS4 Predictions
Set type: genes associated with a disease
Resource: https://amp.pharm.mssm.edu/geneshot/

Genes (200):
AOX1, LRP5, C9, RP4-608O15.3, TJP2, BHMT2, CFH, AFM, APOC1, FGA, AGXT, ACOT12, EHHADH, HPR, EPHX1, CYP2J2, TMPRSS6, MTND4P20, ADH6, HNF4A, CERS2, APOC2, MST1, APOH, SERPING1,
FTCD, ARG1, C8B, COL18A1, CFI, C4B, ITIH2, RP11-903H12.5, SLC22A1, F7, PCYT2, F10, C3P1, CYP2C8, MTARC2, HSD17B6, MMP15, SERPINF1, HABP2, TAT, CPB2, SLC39A14, MLXIPL, AHSG, SLC2A2,
ABCB11, INHBC, SERPIND1, AMBP, ABCG8, HPN, HGD, ADH1C, H6PD, HPX, SERPINA11, GLYCTK, ALDH4A1, PCK2, BOK, APOA2, PCK1, ASGR1, CFHR4, ACOX2, RP5-966M1.6, CYP2E1, ORM2, NR1H4, SAA4,
GATM, SERPINF2, AGFG2, MBL2, ITIH4, CYP2C9, C4BPA, SEMA4G, C5, HAO2, PROS1, GJB1, UGT1A4, PROC, SERPINA5, KNG1, ORM1, SLC28A1, ITIH3, ALB, SLC39A7, KIAA2013, FGB, SERPINA4, AKR1C4,
MGAT4B, HGFAC, LDHD, POR, HP, CFHR2, SEPHS2, GYS2, ADH4, REEP6, ABCB4, UROC1, A1CF, AADAC, PRODH2, SEC16B, CYP2C18, RRBP1, PLG, CYP4A22, ANG, NR1I2, ACSM5, NOMO1, CYP2A6,
ENTPD5, APCS, UGT2B4, SURF4, OTC, HAO1, F9, FGG, SERPINC1, CFHR5, APOA5, C8A, SLC22A7, SELENOP, F11, ADH1A, HPD, F5, UGT2B7, SERPINA1, VTN, CFB, PAH, TDO2, C3,
G6PC1, SLCO1B1, RBP4, PLGLB2, AGXT2, ABCG5, PC, ERF, MOGS, FGL1, A2M, ASL, CFHR3, P4HB, FMO5, APOC3, ITIH1, HRG, SLC25A47, BAAT, C4A, DPYS, F13B, F12, MST1P2,
UGT2B10, TF, NFE2L1, PLA2G12B, APOC4-APOC2, ANGPTL3, MAT1A, CYP2D6, CYP4A11, NUCB1, SLC38A3, CES1, SMLR1, CYP8B1, NAT2, ATRN, F2, GLUD1, PON1, C6, AGT, SERPINA7, TSPAN9, ASGR2, CYP4F2
